# P02745 Glutamine glutamate conversion

Organism: Homo sapiens
Source: miEAA, miRWalk Pathways mature

microRNAs (24):
- hsa-miR-99a-5p
- hsa-miR-320a-3p
- hsa-miR-149-5p
- hsa-miR-937-3p
- hsa-miR-484
- hsa-miR-877-5p
- hsa-miR-1226-3p
- hsa-miR-423-5p
- hsa-miR-125a-3p
- hsa-miR-186-5p
- hsa-miR-193b-3p
- hsa-miR-320b
- hsa-miR-877-3p
- hsa-miR-93-3p
- hsa-miR-185-5p
- hsa-let-7f-5p
- hsa-miR-296-3p
- hsa-miR-615-3p
- hsa-miR-183-5p
- hsa-let-7a-5p
- hsa-miR-29a-3p
- hsa-let-7e-5p
- hsa-miR-196a-5p
- hsa-miR-24-3p
